# Malignant neoplasm of stomach stage IV

Organism: Homo sapiens
Source: Enrichr library DisGeNET
Set type: genes associated with a disease
Resource: https://www.disgenet.org

Genes (39):
- TYMP (thymidine phosphorylase)
- MAPK3 (mitogen-activated protein kinase 3)
- IL1RN (interleukin 1 receptor antagonist)
- MTOR (mechanistic target of rapamycin kinase)
- DHDDS (dehydrodolichyl diphosphate synthase subunit)
- IL1B (interleukin 1 beta)
- CYP2A6 (cytochrome P450 family 2 subfamily A member 6)
- BIRC5 (baculoviral IAP repeat containing 5)
- FUT1 (fucosyltransferase 1 (H blood group))
- ERBB2 (erb-b2 receptor tyrosine kinase 2)
- CALR (calreticulin)
- CXCL12 (C-X-C motif chemokine ligand 12)
- RUNX3 (RUNX family transcription factor 3)
- GCKR (glucokinase regulator)
- MET (MET proto-oncogene, receptor tyrosine kinase)
- UMPS (uridine monophosphate synthetase)
- TYMS (thymidylate synthetase)
- MIR223 (microRNA 223)
- EGFR (epidermal growth factor receptor)
- CCL5 (C-C motif chemokine ligand 5)
- PIK3CA (phosphatidylinositol-4,5-bisphosphate 3-kinase catalytic subunit alpha)
- CALCR (calcitonin receptor)
- MIR375 (microRNA 375)
- ERCC1 (ERCC excision repair 1, endonuclease non-catalytic subunit)
- IGF2BP2 (insulin like growth factor 2 mRNA binding protein 2)
- NME1 (NME/NM23 nucleoside diphosphate kinase 1)
- CHPT1 (choline phosphotransferase 1)
- MIR760 (microRNA 760)
- CD151 (CD151 molecule (Raph blood group))
- MMP2 (matrix metallopeptidase 2)
- SLC6A8 (solute carrier family 6 member 8)
- MMP9 (matrix metallopeptidase 9)
- NQO1 (NAD(P)H quinone dehydrogenase 1)
- XRCC1 (X-ray repair cross complementing 1)
- MIRLET7B (microRNA let-7b)
- KCNQ1 (potassium voltage-gated channel subfamily Q member 1)
- CXCR4 (C-X-C motif chemokine receptor 4)
- NDRG1 (N-myc downstream regulated 1)
- TGM2 (transglutaminase 2)
